regulation of regulatory ncRNA processing
Rattus norvegicus, Gene Ontology annotations

Any process that modulates the frequency, rate or extent of regulatory non-coding RNA processing.

Identifier: GO:0070920
Synonyms: regulation of gene silencing by RNA, production of guide RNA; regulation of gene silencing by RNA, production of small RNA
Parent terms: is a regulation of gene silencing by regulatory ncRNA; is a regulation of primary metabolic process
Regulates: regulates regulatory ncRNA processing
Child terms with annotated genes: regulation of siRNA processing (1); regulation of miRNA processing (17)
Aspect: biological process
Evidence codes: IBA biological aspect of ancestor

Genes annotated directly (2):
- Prkra (protein activator of interferon induced protein kinase EIF2AK2): involved in, IBA
- Tarbp2 (Tarbp2 subunit of RISC loading complex): involved in, IBA

Further genes annotated to more specific terms (16):
Bcdin3d, Bmp4, Dgcr8, Hnf1a, Il6, Lin28a, Lin28b, Mecp2, Mir361, Ripk1, Stat3, Tgfb1, Tp53, Trub1, Zc3h10, Zmpste24
